Organism: Saccharomyces cerevisiae
Source: TFLink, small-scale evidence (part 2 of 4)

Targets, continued:
- MIS1: array technology/partial DNA sequence identification by hybridization,experimental interaction detection [Yeastract]; PMID 21931558, 18627600, 24170807
- RPN1: array technology/partial DNA sequence identification by hybridization,experimental interaction detection,western blot [Yeastract]; PMID 21931558, 20385592, 18627600, 24170807, 11248031
- CCC1: array technology/partial DNA sequence identification by hybridization,experimental interaction detection [Yeastract]; PMID 21931558, 18627600, 24170807
- RPL13B: array technology/partial DNA sequence identification by hybridization,experimental interaction detection [Yeastract]; PMID 21931558, 18627600, 24170807
- SEC31: array technology/partial DNA sequence identification by hybridization,experimental interaction detection [Yeastract]; PMID 21931558, 18627600, 24170807
- TRP2 (anthranilate synthase TRP2): array technology/partial DNA sequence identification by hybridization,experimental interaction detection [Yeastract]; PMID 21931558, 18627600, 24170807
- BGL2: array technology/partial DNA sequence identification by hybridization,experimental interaction detection [Yeastract]; PMID 21931558, 18627600, 24170807
- TYS1: array technology/partial DNA sequence identification by hybridization,experimental interaction detection [Yeastract]; PMID 21931558, 18627600, 24170807
- ATP3: array technology/partial DNA sequence identification by hybridization,experimental interaction detection [Yeastract]; PMID 21931558, 18627600, 24170807
- ARO1: array technology/partial DNA sequence identification by hybridization,chromatin immunoprecipitation array,experimental interaction detection [Yeastract]; PMID 21931558, 15343339, 18627600, 24170807
- SES1: array technology/partial DNA sequence identification by hybridization,experimental interaction detection [Yeastract]; PMID 21931558, 18627600, 24170807
- LYS4: array technology/partial DNA sequence identification by hybridization,experimental interaction detection [Yeastract]; PMID 21931558, 18627600, 24170807
- NCA2: array technology/partial DNA sequence identification by hybridization,experimental interaction detection [Yeastract]; PMID 21931558, 18627600, 24170807
- ARX1: array technology/partial DNA sequence identification by hybridization,experimental interaction detection [Yeastract]; PMID 21931558, 18627600, 24170807
- TPA1: array technology/partial DNA sequence identification by hybridization,experimental interaction detection [Yeastract]; PMID 21931558, 18627600, 24170807
- SEC53: array technology/partial DNA sequence identification by hybridization,experimental interaction detection [Yeastract]; PMID 21931558, 18627600, 24170807
- HSP60: array technology/partial DNA sequence identification by hybridization,experimental interaction detection [Yeastract]; PMID 21931558, 18627600, 24170807
- MET30: array technology/partial DNA sequence identification by hybridization,experimental interaction detection [Yeastract]; PMID 21931558, 18627600, 24170807
- RPL24B: array technology/partial DNA sequence identification by hybridization,experimental interaction detection [Yeastract]; PMID 21931558, 18627600, 24170807
- TRM732: experimental interaction detection [Yeastract]; PMID 21931558, 24170807
- CTS1: array technology/partial DNA sequence identification by hybridization,experimental interaction detection [Yeastract]; PMID 21931558, 18627600, 24170807
- PSH1: array technology/partial DNA sequence identification by hybridization,experimental interaction detection [Yeastract]; PMID 21931558, 18627600, 24170807
- HSP12: array technology/partial DNA sequence identification by hybridization,experimental interaction detection [Yeastract]; PMID 21931558, 20385592, 18627600, 24170807
- SWP1: array technology/partial DNA sequence identification by hybridization,experimental interaction detection [Yeastract]; PMID 21931558, 18627600, 24170807
- THR4: array technology/partial DNA sequence identification by hybridization,experimental interaction detection [Yeastract]; PMID 21931558, 18627600, 24170807
- NTH1: array technology/partial DNA sequence identification by hybridization,experimental interaction detection [Yeastract]; PMID 21931558, 18627600, 24170807
- VTC4: array technology/partial DNA sequence identification by hybridization,experimental interaction detection [Yeastract]; PMID 21931558, 18627600, 24170807
- UFE1: array technology/partial DNA sequence identification by hybridization,experimental interaction detection [Yeastract]; PMID 21931558, 20385592, 18627600, 24170807
- PRE2: array technology/partial DNA sequence identification by hybridization,northern blot [Yeastract]; PMID 18627600, 11027285, 24170807
- HIS2: array technology/partial DNA sequence identification by hybridization,experimental interaction detection [Yeastract]; PMID 21931558, 18627600, 24170807
- YLR257W (uncharacterized protein): array technology/partial DNA sequence identification by hybridization,experimental interaction detection [Yeastract]; PMID 21931558, 18627600, 24170807
- ATF1: array technology/partial DNA sequence identification by hybridization,experimental interaction detection [Yeastract]; PMID 21931558, 18627600, 24170807
- IST2: array technology/partial DNA sequence identification by hybridization,experimental interaction detection [Yeastract]; PMID 21931558, 18627600, 24170807
- SIP3 (Sip3p): array technology/partial DNA sequence identification by hybridization,experimental interaction detection [Yeastract]; PMID 21931558, 18627600, 24170807
- CRS1: array technology/partial DNA sequence identification by hybridization,experimental interaction detection [Yeastract]; PMID 21931558, 18627600, 24170807
- RPL33B (60S ribosomal protein eL33 RPL33B): array technology/partial DNA sequence identification by hybridization,experimental interaction detection [Yeastract]; PMID 21931558, 18627600, 24170807
- RPL9B: array technology/partial DNA sequence identification by hybridization,experimental interaction detection [Yeastract]; PMID 21931558, 18627600, 24170807
- ARP5: array technology/partial DNA sequence identification by hybridization,experimental interaction detection [Yeastract]; PMID 21931558, 18627600, 24170807
- UTP6: array technology/partial DNA sequence identification by hybridization,experimental interaction detection [Yeastract]; PMID 21931558, 15575969, 18627600, 24170807
- THO1: array technology/partial DNA sequence identification by hybridization,experimental interaction detection [Yeastract]; PMID 21931558, 18627600, 24170807
- GPH1: array technology/partial DNA sequence identification by hybridization,experimental interaction detection [Yeastract]; PMID 21931558, 15575969, 18627600, 24170807
- SYG1: array technology/partial DNA sequence identification by hybridization,experimental interaction detection [Yeastract]; PMID 21931558, 15575969, 18627600, 24170807
- CYS3: array technology/partial DNA sequence identification by hybridization,experimental interaction detection [Yeastract]; PMID 21931558, 18627600, 24170807
- CRH1: array technology/partial DNA sequence identification by hybridization,experimental interaction detection [Yeastract]; PMID 21931558, 18627600, 24170807
- AGX1: array technology/partial DNA sequence identification by hybridization,experimental interaction detection [Yeastract]; PMID 21931558, 18627600, 24170807
- QNS1: array technology/partial DNA sequence identification by hybridization,experimental interaction detection [Yeastract]; PMID 21931558, 18627600, 24170807
- GUS1: array technology/partial DNA sequence identification by hybridization,experimental interaction detection [Yeastract]; PMID 21931558, 18627600, 24170807
- CQD2: array technology/partial DNA sequence identification by hybridization,experimental interaction detection [Yeastract]; PMID 21931558, 18627600, 24170807
- OPI3: array technology/partial DNA sequence identification by hybridization,experimental interaction detection [Yeastract]; PMID 21931558, 18627600, 24170807
- OST2: array technology/partial DNA sequence identification by hybridization,experimental interaction detection [Yeastract]; PMID 21931558, 18627600, 24170807
- SRP68: array technology/partial DNA sequence identification by hybridization,experimental interaction detection [Yeastract]; PMID 21931558, 18627600, 24170807
- YOP1: array technology/partial DNA sequence identification by hybridization,experimental interaction detection [Yeastract]; PMID 21931558, 18627600, 24170807
- NUP84: experimental interaction detection [Yeastract]; PMID 21931558, 24170807
- IRA1: array technology/partial DNA sequence identification by hybridization,experimental interaction detection [Yeastract]; PMID 21931558, 18627600, 24170807
- GLG1: array technology/partial DNA sequence identification by hybridization,experimental interaction detection [Yeastract]; PMID 21931558, 18627600, 24170807
- RTN1: array technology/partial DNA sequence identification by hybridization,experimental interaction detection [Yeastract]; PMID 21931558, 18627600, 24170807
- LIP1: array technology/partial DNA sequence identification by hybridization,experimental interaction detection [Yeastract]; PMID 21931558, 18627600, 24170807
- VIP1: array technology/partial DNA sequence identification by hybridization,experimental interaction detection [Yeastract]; PMID 21931558, 18627600, 24170807
- SSS1 (translocon subunit SSS1): array technology/partial DNA sequence identification by hybridization,experimental interaction detection [Yeastract]; PMID 21931558, 18627600, 24170807
- PIS1: array technology/partial DNA sequence identification by hybridization,experimental interaction detection [Yeastract]; PMID 21931558, 18627600, 24170807
- CSE1: array technology/partial DNA sequence identification by hybridization,experimental interaction detection [Yeastract]; PMID 21931558, 18627600, 24170807
- PDS5: array technology/partial DNA sequence identification by hybridization,experimental interaction detection [Yeastract]; PMID 21931558, 18627600, 24170807
- MET12: array technology/partial DNA sequence identification by hybridization,experimental interaction detection [Yeastract]; PMID 21931558, 18627600, 24170807
- SEC24: array technology/partial DNA sequence identification by hybridization,experimental interaction detection [Yeastract]; PMID 21931558, 18627600, 24170807
- FAT1: array technology/partial DNA sequence identification by hybridization,experimental interaction detection [Yeastract]; PMID 21931558, 18627600, 24170807
- TCB3: array technology/partial DNA sequence identification by hybridization,experimental interaction detection [Yeastract]; PMID 21931558, 18627600, 24170807
- TMC1: array technology/partial DNA sequence identification by hybridization,chromatin immunoprecipitation array,western blot [Yeastract]; PMID 27226598, 15343339, 18627600, 24170807
- CBF5 (pseudouridine synthase CBF5): array technology/partial DNA sequence identification by hybridization,experimental interaction detection [Yeastract]; PMID 21931558, 18627600, 24170807
- PDI1: array technology/partial DNA sequence identification by hybridization,experimental interaction detection [Yeastract]; PMID 21931558, 18627600, 24170807
- MMF1: array technology/partial DNA sequence identification by hybridization,experimental interaction detection [Yeastract]; PMID 21931558, 18627600, 24170807
- ENT5: array technology/partial DNA sequence identification by hybridization,experimental interaction detection [Yeastract]; PMID 21931558, 18627600, 24170807
- CDC23 (anaphase promoting complex subunit CDC23): array technology/partial DNA sequence identification by hybridization,experimental interaction detection [Yeastract]; PMID 21931558, 18627600, 24170807
- MHT1: array technology/partial DNA sequence identification by hybridization,experimental interaction detection [Yeastract]; PMID 21931558, 18627600, 24170807
- BPT1: array technology/partial DNA sequence identification by hybridization,experimental interaction detection [Yeastract]; PMID 21931558, 15575969, 18627600, 24170807
- ILV1: array technology/partial DNA sequence identification by hybridization,experimental interaction detection [Yeastract]; PMID 21931558, 18627600, 24170807
- SLA1: array technology/partial DNA sequence identification by hybridization,experimental interaction detection [Yeastract]; PMID 21931558, 18627600, 24170807
- SHM1: array technology/partial DNA sequence identification by hybridization,experimental interaction detection [Yeastract]; PMID 21931558, 18627600, 24170807
- ARG3: array technology/partial DNA sequence identification by hybridization,experimental interaction detection [Yeastract]; PMID 21931558, 18627600, 24170807
- RAS2: array technology/partial DNA sequence identification by hybridization,experimental interaction detection [Yeastract]; PMID 21931558, 18627600, 24170807
- NOP2: experimental interaction detection [Yeastract]; PMID 21931558, 24170807
- VPS3: array technology/partial DNA sequence identification by hybridization,experimental interaction detection [Yeastract]; PMID 21931558, 18627600, 24170807
- SNQ2: array technology/partial DNA sequence identification by hybridization,experimental interaction detection [Yeastract]; PMID 21931558, 20385592, 18627600, 24170807
- PRP19: array technology/partial DNA sequence identification by hybridization,experimental interaction detection [Yeastract]; PMID 21931558, 18627600, 24170807
- MDG1: array technology/partial DNA sequence identification by hybridization,experimental interaction detection [Yeastract]; PMID 21931558, 18627600, 24170807
- CAJ1: array technology/partial DNA sequence identification by hybridization,experimental interaction detection [Yeastract]; PMID 21931558, 18627600, 24170807
- XKS1: array technology/partial DNA sequence identification by hybridization,experimental interaction detection [Yeastract]; PMID 21931558, 18627600, 24170807
- MAK5: array technology/partial DNA sequence identification by hybridization,experimental interaction detection [Yeastract]; PMID 21931558, 18627600, 24170807
- VBA4: array technology/partial DNA sequence identification by hybridization,experimental interaction detection [Yeastract]; PMID 21931558, 20385592, 18627600, 24170807
- OSH2: array technology/partial DNA sequence identification by hybridization,experimental interaction detection [Yeastract]; PMID 21931558, 18627600, 24170807
- SRO9: array technology/partial DNA sequence identification by hybridization,experimental interaction detection [Yeastract]; PMID 21931558, 18627600, 24170807
- MDR1 (GTPase-activating protein MDR1): array technology/partial DNA sequence identification by hybridization,experimental interaction detection [Yeastract]; PMID 21931558, 18627600, 24170807
- IRC15: array technology/partial DNA sequence identification by hybridization,experimental interaction detection [Yeastract]; PMID 21931558, 20385592, 18627600, 24170807
- PDR12: array technology/partial DNA sequence identification by hybridization,experimental interaction detection [Yeastract]; PMID 21931558, 18627600, 24170807
- YBP2: array technology/partial DNA sequence identification by hybridization,experimental interaction detection [Yeastract]; PMID 21931558, 18627600, 24170807
- TRA1: array technology/partial DNA sequence identification by hybridization,experimental interaction detection [Yeastract]; PMID 21931558, 18627600, 24170807
- SCC2: array technology/partial DNA sequence identification by hybridization,experimental interaction detection [Yeastract]; PMID 21931558, 18627600, 24170807
- PSA1: array technology/partial DNA sequence identification by hybridization,experimental interaction detection [Yeastract]; PMID 21931558, 18627600, 24170807
- YGR054W: array technology/partial DNA sequence identification by hybridization,experimental interaction detection [Yeastract]; PMID 21931558, 18627600, 24170807
- SHE4: array technology/partial DNA sequence identification by hybridization,experimental interaction detection [Yeastract]; PMID 21931558, 18627600, 24170807
- CCR4: array technology/partial DNA sequence identification by hybridization,experimental interaction detection [Yeastract]; PMID 21931558, 18627600, 24170807
- KIN1: array technology/partial DNA sequence identification by hybridization,experimental interaction detection [Yeastract]; PMID 21931558, 18627600, 24170807
- ECM29: array technology/partial DNA sequence identification by hybridization,experimental interaction detection [Yeastract]; PMID 21931558, 15575969, 18627600, 24170807
- RPS13: array technology/partial DNA sequence identification by hybridization,experimental interaction detection [Yeastract]; PMID 21931558, 18627600, 24170807
- VPS54: array technology/partial DNA sequence identification by hybridization,experimental interaction detection [Yeastract]; PMID 21931558, 18627600, 24170807
- PAH1: array technology/partial DNA sequence identification by hybridization,western blot [Yeastract]; PMID 24563465, 18627600, 24170807
- CPR2: array technology/partial DNA sequence identification by hybridization,experimental interaction detection [Yeastract]; PMID 21931558, 18627600, 24170807
- RHO1: array technology/partial DNA sequence identification by hybridization,experimental interaction detection [Yeastract]; PMID 21931558, 18627600, 24170807
- RPL28: array technology/partial DNA sequence identification by hybridization,experimental interaction detection [Yeastract]; PMID 21931558, 18627600, 24170807
- RPL6B: array technology/partial DNA sequence identification by hybridization,experimental interaction detection [Yeastract]; PMID 21931558, 18627600, 24170807
- PDC1: array technology/partial DNA sequence identification by hybridization,experimental interaction detection [Yeastract]; PMID 21931558, 18627600, 24170807
- PNC1: array technology/partial DNA sequence identification by hybridization,experimental interaction detection [Yeastract]; PMID 21931558, 18627600, 24170807
- RAI1: array technology/partial DNA sequence identification by hybridization,experimental interaction detection [Yeastract]; PMID 21931558, 18627600, 24170807
- HRR25: array technology/partial DNA sequence identification by hybridization,experimental interaction detection [Yeastract]; PMID 21931558, 18627600, 24170807
- ARG4: array technology/partial DNA sequence identification by hybridization,experimental interaction detection [Yeastract]; PMID 21931558, 15575969, 18627600, 24170807
- NOP56: array technology/partial DNA sequence identification by hybridization,experimental interaction detection [Yeastract]; PMID 21931558, 18627600, 24170807
- SEC26: array technology/partial DNA sequence identification by hybridization,experimental interaction detection [Yeastract]; PMID 21931558, 18627600, 24170807
- SWH1: array technology/partial DNA sequence identification by hybridization,experimental interaction detection [Yeastract]; PMID 21931558, 15575969, 18627600, 24170807
- YRB2: array technology/partial DNA sequence identification by hybridization,experimental interaction detection [Yeastract]; PMID 21931558, 18627600, 24170807
- MRH1: array technology/partial DNA sequence identification by hybridization,experimental interaction detection [Yeastract]; PMID 20385592, 18627600, 24170807, 21931558, 15575969
- PDR3: array technology/partial DNA sequence identification by hybridization,reverse transcription pcr [Yeastract]; PMID 18627600, 18086556, 24170807
- CUZ1: array technology/partial DNA sequence identification by hybridization,chromatin immunoprecipitation array,western blot [Yeastract]; PMID 15343339, 20385592, 18627600, 24170807, 24297164, 15575969
- YKU80 (ATP-dependent DNA helicase YKU80): array technology/partial DNA sequence identification by hybridization,experimental interaction detection,quantitative reverse transcription pcr [Yeastract]; PMID 21931558, 20376190, 18627600, 24170807
- DDR48: array technology/partial DNA sequence identification by hybridization,experimental interaction detection [Yeastract]; PMID 21931558, 18627600, 24170807
- SDS24: array technology/partial DNA sequence identification by hybridization,experimental interaction detection [Yeastract]; PMID 21931558, 20385592, 18627600, 24170807
- VSB1: array technology/partial DNA sequence identification by hybridization,experimental interaction detection [Yeastract]; PMID 21931558, 18627600, 24170807
- YME1: array technology/partial DNA sequence identification by hybridization,experimental interaction detection [Yeastract]; PMID 21931558, 20385592, 18627600, 24170807
- RPT6: array technology/partial DNA sequence identification by hybridization,chromatin immunoprecipitation array,reverse transcription pcr,tag visualisation by enzyme assay [Yeastract]; PMID 19914394, 15343339, 20385592, 18627600, 10350051, 24170807 and 1 more
- PEP4: array technology/partial DNA sequence identification by hybridization,experimental interaction detection [Yeastract]; PMID 21931558, 18627600, 24170807
- GSF2: array technology/partial DNA sequence identification by hybridization,chromatin immunoprecipitation array,experimental interaction detection [Yeastract]; PMID 15343339, 20385592, 18627600, 24170807, 21931558
- INP53: array technology/partial DNA sequence identification by hybridization,experimental interaction detection [Yeastract]; PMID 21931558, 18627600, 24170807
- ECM21: array technology/partial DNA sequence identification by hybridization,experimental interaction detection [Yeastract]; PMID 21931558, 18627600, 24170807
- APE3: array technology/partial DNA sequence identification by hybridization,experimental interaction detection [Yeastract]; PMID 21931558, 18627600, 24170807
- PAT1 (deadenylation-dependent mRNA-decapping factor PAT1): array technology/partial DNA sequence identification by hybridization,experimental interaction detection [Yeastract]; PMID 21931558, 18627600, 24170807
- TAF14 (TATA-binding protein-associated factor TAF14): array technology/partial DNA sequence identification by hybridization,experimental interaction detection [Yeastract]; PMID 21931558, 18627600, 24170807
- OM45: array technology/partial DNA sequence identification by hybridization,experimental interaction detection [Yeastract]; PMID 21931558, 18627600, 24170807
- RPG1: array technology/partial DNA sequence identification by hybridization,experimental interaction detection [Yeastract]; PMID 21931558, 18627600, 24170807
- CTR9: array technology/partial DNA sequence identification by hybridization,experimental interaction detection [Yeastract]; PMID 21931558, 18627600, 24170807
- RPL4B: array technology/partial DNA sequence identification by hybridization,experimental interaction detection [Yeastract]; PMID 21931558, 18627600, 24170807

Transcription factor: RPN4 (stress-regulated transcription factor RPN4)
